Disease: autosomal recessive nonsyndromic deafness 109
Species: Danio rerio
Database: Alliance of Genome Resources disease annotations
Description: An autosomal recessive nonsyndromic deafness characterized by bilateral congenital severe to profound sensorineural hearing loss and vestibular dysplasia without balance or movement issues that has material basis in homozygous or compound heterozygous mutation in the ESRP1 gene on chromosome 8q22.1.
Identifier: DOID:0111639
Synonyms: autosomal recessive deafness-109; DFNB109; ESRP1-related condition; HEARING LOSS, AUTOSOMAL RECESSIVE 109
Parent terms: is a autosomal recessive nonsyndromic deafness
Evidence codes: IEA electronic annotation

Associated genes (1):
- esrp1 (epithelial splicing regulatory protein 1): implicated via orthology, IEA based on ESRP1 (Hsa)
